rixosome complex
Mus musculus, Gene Ontology annotations

A conserved RNA endonuclease complex required for spreading and epigenetic inheritance of heterochromatin. The rixosome contains six unique subunits: three structural subunits (Crb3, Rix1, and Ipi1) which form the core of the complex, and three catalytic subunits (the endonuclease Las1, the polynucleotide kinase Grc3, and the AAA-type ATPase Mdn1), which are involved in the processing of ribosomal RNA precursors. All subunits are essential for viability and are conserved from yeast to mammals, including humans.

Identifier: GO:0120330
Parent terms: is a endoribonuclease complex
Aspect: cellular component
Evidence codes: IBA biological aspect of ancestor; IEA electronic annotation; ISO sequence orthology

Genes annotated directly (2):
- Mdn1 (midasin AAA ATPase 1): part of, ISO
- Wdr18 (WD repeat domain 18): part of, IBA; IEA; ISO

Genes annotated directly: part of, IEA; ISO (5):
Las1l, Nol9, Pelp1, Senp3, Tex10
